# GO0055074 calcium ion homeostasis

Organism: Rattus norvegicus
Source: miEAA, miRWalk GO mature

microRNAs (1):
- rno-miR-1-3p
